microRNA set: Hepatocytes
Species: Mus musculus
Database: miEAA, miRWalk Organs mature

microRNAs (9):
mmu-miR-181b-5p mmu-miR-194-5p mmu-miR-21a-5p mmu-miR-23b-3p mmu-miR-24-3p mmu-miR-27b-3p mmu-miR-30a-5p mmu-miR-378a-3p mmu-miR-378a-5p
